# U2-type prespliceosome (GO:0071004)

Organism: Saccharomyces cerevisiae
Source: YeastEnrichr library GO Cellular Component 2018
Set type: genes annotated to a Gene Ontology cellular component

Genes (30):
PRP9 SNP1 CUS1 SNU56 SMB1 PRP11 RSE1 HSH155 SYF2 SNU71 HSH49 PRP40 MSL1 SMD2 LEA1 YHC1 CLF1 URN1 SME1 LUC7 PRP42 SMD1 PRP39 NAM8 SMD3
PRP21 LSM7 SMX2 SYF1 MUD1
